RESPONSE TO COGNITIVE-BEHAVIOURAL THERAPY IN ANXIETY DISORDER
Homo sapiens, Enrichr library GWAS Catalog 2025

Set type: genes mapped to variants associated with a trait
Resource: https://www.ebi.ac.uk/gwas

Genes (61):
GPR151, CAPN9, VAV3, LETM2, PLPPR5, ZNF827, ERG, REN, CACNB4, NSD3, ZFHX3, PSMD14, SMAD1, GOLT1A, GAP43, RPP38, COG2, NTNG1, PPP2R2B, GPR149, ARL5A, POU4F3, SLC4A10, SUV39H2, WNT7A,
FGFR1, HSPA14, OLAH, DHX36, MMAA, NMT2, TBR1, CDNF, ALDH1A1, RBM27, DCLRE1C, PLEKHA6, SNRPE, DLGAP2, IGSF21, RYBP, ETNK2, GYPB, TMC1, TCERG1, KISS1, CRADD, SOX13, FAM107B, AGT,
GYPA, ACTL8, PLXNC1, ACBD7, MEIG1, NEB, PGBD5, IGSF11, GYPE, FBLN2, SNX7
